# negative regulation of ferroptosis

Organism: Macaca mulatta
Source: Gene Ontology annotations
Aspect: biological process
Evidence codes: IBA biological aspect of ancestor; IEA electronic annotation; ISS sequence or structural similarity

Any process that stops, prevents, or reduces the frequency, rate or extent of ferroptosis.

Genes annotated directly (3):
- ADGRG1 (adhesion G protein-coupled receptor G1): involved in, IEA; ISS
- AIFM2 (AIF family member 2): involved in, IEA; IBA
- GSTP1 (glutathione S-transferase pi 1): involved in, IEA; ISS

Genes annotated directly: involved in, IEA (13):
- SQSTM1 (sequestosome 1)
- NFE2L2 (NFE2 like bZIP transcription factor 2)
- KAT2B (lysine acetyltransferase 2B)
- EGLN3 (egl-9 family hypoxia inducible factor 3)
- FTH1 (ferritin heavy chain 1)
- NQO1 (NAD(P)H quinone dehydrogenase 1)
- USP18 (ubiquitin specific peptidase 18)
- SLC7A11 (solute carrier family 7 member 11)
- FOXA2 (forkhead box A2)
- ACLY (ATP citrate lyase)
- SC5D (sterol-C5-desaturase)
- GPX4 (glutathione peroxidase 4)
- HMOX1 (heme oxygenase 1)

Identifier: GO:0110076
Parent terms: is a negative regulation of programmed cell death; is a regulation of ferroptosis
Regulates: negatively regulates ferroptosis
